Transcription factor: ZBTB43 (zinc finger and BTB domain containing 43)
Species: Homo sapiens
Database: ChEA3 tissue library, innate immunity
Content: genes co-expressed with the factor in samples of this tissue

Co-expressed genes (300):
ARL5B PPP1R15B TNFAIP3 TP53BP2 HIVEP2 PNPLA8 CH17-472G23.4 PALM2AKAP2 FNIP2 SAV1 DCP1A DNAJB9 LRCH1 FEM1C TIPARP MAP3K8 RABGEF1 GCNT4 ATF3 ZNF654 ELOVL7 STX11 RBM7 RP2 RAPGEF2
DYRK3 PELI1 IRAK2 NOCT TMEM217 STARD8 WBP4 B4GALT5 CSRNP1 SPSB1 RBBP6 CCNJ ELK1 RYBP PIM1 MAMLD1 ZC3H12A CCRL2 USP42 ZNFX1 RIPK2 DDX60L LCP2 NBN HDX
EPG5 EIF2AK3 CLCF1 PTGS2 KBTBD2 RBBP8 BIRC2 BAG3 ARFGAP3 CPEB2 FOXO3 CCSER2 USP12 SWT1 MFHAS1 SOCS3 BTBD7 CLIC4 ABTB2 IL7 GADD45B SNAI1 ZC3HAV1 KLF9 FOSL2
DUSP10 THAP2 MASTL UBTD2 ZNF267 PTPN1 GEM DNAJB6 TRAF1 EAF1 ZC3H12C CDC73 LRP12 DENND4A CCDC117 GPR132 IL36RN RPS6KC1 ABL2 NFKBIZ MAML2 DUSP2 HCAR2 PFKFB3 PANX1
RIPOR3 BACH1 SBK3 TNF RIPK1 TOP1 RP11-603B24.2 RNF19B BRPF3 JOSD1 HELZ2 BCAR3 CYLD NFKBIA FICD TNFAIP8 CDKN2B PDE4B INSIG1 XBP1 CCL4 FNBP4 DENND5A PTGES3P1 PIGA
ADNP2 IMPDH1P10 HES1 ZFY MED13 F3 NCOA7 TJP2 TMEM185B NDEL1 SPATA13 CFHR3 TRIM25 RAB5A PHACTR4 IL10 BLZF1 PRDM8 TRAF3IP2 ETS2 TNFSF9 IL1R1 SNN SOD2 BCL2A1
ABI1 PMAIP1 NFKB1 BAZ1A PPP4R2 GCH1 SLC19A2 ENTPD7 SPAG9 TDRD7 PPP2R2A ZNF277 IL1RN GTPBP1 KLF5 TBC1D22B SDC4 COQ10B ICAM1 IFIH1 GPRC5A SMURF1 MGAM APOL6 SMAD7
CGAS FAM107B MAFF AC009950.1 PIM3 SSTR2 SSUH2 TICAM1 KRT8P45 SERPINB2 SLAMF7 OTUD4 CMPK2 EPC2 ELF4 CSNK1G1 CD274 HCAR3 PLAGL1 TMEM252 RIGI PLK3 NIPAL4 ZHX2 KBTBD8
MTCO1P4 SCML1 CATSPERB SLC41A2 N4BP2L1 MORC3 BTG3 CCL4L2 SGMS2 PCGF5 XRN1 IFIT5 ADAM17 AC112198.1 OSR2 MAPK6 POLR3GP1 IFIT3 ANKLE2 NFE2L2 RNF122 ATXN7L1 NKX3-1 CPNE8 PTX3
PLEKHF2 IL15 TAB3 IER5 MEFV LATS2 CFLAR IL27 DDX60 GRAMD2B GTF2B SERPINB9 FNDC3B ACOD1 RELA LITAF WTAP EREG AMPD3 NAMPT PRPF3 ACTN2 RP1-47A17.1 FSD1L PNPT1
ASTL NABP1 SNX9 GCLM BATF2 TP53INP2 RBMXL1 RP11-288H12.3 SNX16 NRIP3 DLL1 RP11-726G1.1 KLHL21 CA13 RPL23AP93 HBP1 RAP2C SGPP2 STRIP2 PRXL2C RSAD2 RB1CC1 CYRIA TENT4A REL
IL15RA PPP1R15A OASL ATF7IP2 TNFAIP2 PI4K2B TNIP3 SIK3 NUMB ATP2C1 TCHH PDE8A UBE2FP1 CLIP1 IFI44 STRN3 POLR3GP2 HERC6 BRAF SMIM3 C3orf38 KRT8P31 HLA-L DNAJC3 CCNT2
